negative regulation of hypoxia-inducible factor-1alpha signaling pathway
Mus musculus, Gene Ontology annotations

Any process that stops, prevents or reduces the frequency, rate or extent of hypoxia-inducible factor-1alpha signaling pathway.

Identifier: GO:1902072
Synonyms: down regulation of HIF1alpha pathway; down regulation of hypoxia-inducible factor-1alpha signaling pathway; down regulation of hypoxia-inducible factor-1alpha signalling pathway; down-regulation of HIF1alpha pathway; down-regulation of hypoxia-inducible factor-1alpha signaling pathway; down-regulation of hypoxia-inducible factor-1alpha signalling pathway
Parent terms: is a negative regulation of cellular response to hypoxia; is a regulation of hypoxia-inducible factor-1alpha signaling pathway; is a negative regulation of intracellular signal transduction
Regulates: negatively regulates hypoxia-inducible factor-1alpha signaling pathway
Aspect: biological process
Evidence codes: IEA electronic annotation; IMP mutant phenotype; ISO sequence orthology

Genes annotated directly (3):
- Commd1 (COMM domain containing 1): acts upstream of or within, IMP PMID:17371845
- Egln1 (egl-9 family hypoxia-inducible factor 1): involved in, IEA; ISO
- Vhl (von Hippel-Lindau tumor suppressor): acts upstream of or within, IMP (negatively regulates hypoxia-inducible factor-1alpha signaling pathway) PMID:25186293; IMP (occurs in epithelial cell of pancreas) PMID:25186293; IMP (occurs in pancreas) PMID:25186293
